Organism: Mus musculus
Source: DIANA-TarBase v9

Targets supported by HITS-CLIP (7):
Ccnd1 Ggnbp2 Gnas Myh9 Msl2 Myadm Rpl22

microRNA: mmu-miR-6954-5p
